Organism: Mus musculus
Source: Mouse Genome Informatics, Mammalian Phenotype annotations of single-gene genotypes

Genes whose perturbation gives this phenotype (26):
- Sik3 (SIK family kinase 3): Sik3<tm1Htake>/Sik3<tm1Htake> PMID:22662228
- G0s2 (G0/G1 switch gene 2): G0s2<tm1(KOMP)Vlcg>/G0s2<tm1(KOMP)Vlcg> PMID:24583640
- E2f1 (E2F transcription factor 1): E2f1<tm1Njd>/E2f1<tm1Njd> PMID:15124020
- Tchp (trichoplein, keratin filament binding): Tchp<tm1Inag>/Tchp<tm1Inag> PMID:33691104
- Ap1s2 (adaptor-related protein complex 1, sigma 2 subunit): Ap1s2<tm1Pschu>/Ap1s2<tm1Pschu> PMID:24928897; Ap1s2<tm1Pschu>/Y PMID:24928897
- Jup (junction plakoglobin): Jup<tm1Ruiz>/Jup<+> PMID:22021931
- Il11 (interleukin 11): Il11<tm1Moto>/Il11<tm1Moto> PMID:36424386
- Bscl2 (BSCL2 lipid droplet biogenesis associated, seipin): Bscl2<tm1.1Lchan>/Bscl2<tm1.1Lchan> PMID:22269949
- Lpin3 (lipin 3): Lpin3<tm1Reue>/Lpin3<tm1Reue> PMID:24634820
- Ccny (cyclin Y): Ccny<tm1.1Smoc>/Ccny<tm1.1Smoc> PMID:26161966
- Tyk2 (tyrosine kinase 2): Tyk2<tm1Shmd>/Tyk2<tm1Shmd> PMID:23217260
- Ninj2 (ninjurin 2): Ninj2<em1Cqxu>/Ninj2<em1Cqxu> PMID:36504350
- Pparg (peroxisome proliferator activated receptor gamma): Pparg<tm1Avp>/Pparg<+> PMID:17003330
- Itih5 (inter-alpha-trypsin inhibitor, heavy chain 5): Itih5<tm1Jmba>/Itih5<tm1Jmba> PMID:39198923
- Apol6 (apolipoprotein L 6): Apol6<em1Hsul>/Apol6<em1Hsul> PMID:38167864
- Ank2 (ankyrin 2, brain): Ank2<tm1Bnt>/Ank2<+> PMID:26168218; Ank2<tm2.1Bnt>/Ank2<tm2.1Bnt> PMID:26168218; Ank2<tm3.1Bnt>/Ank2<tm3.1Bnt> PMID:26168218
- Ptpn11 (protein tyrosine phosphatase, non-receptor type 11): Ptpn11<tm1.1Ics>/Ptpn11<+> PMID:25288766
- Sik2 (salt inducible kinase 2): Sik2<tm1Lex>/Sik2<tm1Lex> PMID:24898145
- Cby1 (chibby family member 1, beta catenin antagonist): Cby1<tm1Ktkm>/Cby1<tm1Ktkm> PMID:17403895
- Lmna (lamin A): Lmna<Gt(S7-1F1)Sor>/Lmna<Gt(S7-1F1)Sor> PMID:21818413
- Mir188 (microRNA 188): Mir188<em1Xhl>/Mir188<em1Xhl> PMID:25751060
- Asap1 (ArfGAP with SH3 domain, ankyrin repeat and PH domain1): Asap1<Gt(RRS873)Byg>/Asap1<Gt(RRS873)Byg> PMID:31246957
- Atm (ataxia telangiectasia mutated): Atm<tm1Pmc>/Atm<tm1Pmc> PMID:25683718
- Reep1 (receptor accessory protein 1): Reep1<Gt(OST398247)Tigm>/Reep1<Gt(OST398247)Tigm> PMID:27638887
- Coprs (coordinator of PRMT5, differentiation stimulator): Coprs<tm1.1Efab>/Coprs<tm1.1Efab> PMID:25681392
- Ccdc92 (coiled-coil domain containing 92): Ccdc92<tm1a(KOMP)Mbp>/Ccdc92<tm1a(KOMP)Mbp> PMID:36594018

Further genes annotated to more specific terms (8):
- Arhgef11 (Rho guanine nucleotide exchange factor 11)
- Ffar4 (free fatty acid receptor 4)
- Ifrd1 (interferon-related developmental regulator 1)
- Ifrd2 (interferon-related developmental regulator 2)
- Insig1 (insulin induced gene 1)
- Prdx3 (peroxiredoxin 3)
- Taf7l (TATA-box binding protein associated factor 7 like)
- Zfp516 (zinc finger protein 516)

Phenotype: abnormal fat cell differentiation
abnormal or arrest of differentiation of fat-storing cells found mostly in the abdominal cavity and subcutaneous tissue of mammals
Identifier: MP:0011168
Synonyms: abnormal adipocyte differentiation; abnormal lipocyte differentiation
Parent terms: is a abnormal cell differentiation; is a abnormal fat cell morphology
Child terms with annotated genes: abnormal white fat cell differentation (7); abnormal brown fat cell differentiation (3)
